methionine-tRNA ligase activity
Bos taurus, Gene Ontology annotations

Catalysis of the reaction: ATP + L-methionine + tRNA(Met) = AMP + diphosphate + L-methionyl-tRNA(Met).

Identifier: GO:0004825
Synonyms: methionyl-tRNA synthetase activity
Parent terms: is a aminoacyl-tRNA ligase activity
Aspect: molecular function
Evidence codes: IBA biological aspect of ancestor; IEA electronic annotation; ISS sequence or structural similarity

Genes annotated directly (2):
- MARS1 (methionyl-tRNA synthetase 1): enables, IEA; ISS; IBA
- MARS2 (methionyl-tRNA synthetase 2, mitochondrial): enables, IEA; IBA
